melanocyte proliferation (GO:0097325)
Homo sapiens, miEAA, GO Annotations indirect mature

microRNAs (52):
hsa-miR-106a-5p, hsa-miR-106b-5p, hsa-miR-1292-3p, hsa-miR-1303, hsa-miR-130a-3p, hsa-miR-130b-3p, hsa-miR-17-5p, hsa-miR-1827, hsa-miR-186-5p, hsa-miR-1910-3p, hsa-miR-20a-5p, hsa-miR-20b-5p, hsa-miR-2114-5p, hsa-miR-298, hsa-miR-301a-3p, hsa-miR-301b-3p, hsa-miR-3133, hsa-miR-3160-3p, hsa-miR-3609, hsa-miR-3666, hsa-miR-3682-5p, hsa-miR-4252, hsa-miR-4295, hsa-miR-4299, hsa-miR-4487,
hsa-miR-454-3p, hsa-miR-4793-3p, hsa-miR-4796-3p, hsa-miR-508-5p, hsa-miR-519a-3p, hsa-miR-519b-3p, hsa-miR-519c-3p, hsa-miR-519d-3p, hsa-miR-526b-3p, hsa-miR-542-3p, hsa-miR-548ah-5p, hsa-miR-554, hsa-miR-556-5p, hsa-miR-558, hsa-miR-5588-3p, hsa-miR-5690, hsa-miR-577, hsa-miR-6511a-5p, hsa-miR-6512-3p, hsa-miR-6720-5p, hsa-miR-6746-5p, hsa-miR-6771-5p, hsa-miR-6849-3p, hsa-miR-766-3p, hsa-miR-7703,
hsa-miR-7977, hsa-miR-93-5p
